nuclear DNA replication
Saccharomyces cerevisiae S288C, Gene Ontology annotations

The DNA-dependent DNA replication that occurs in the nucleus of eukaryotic organisms as part of the cell cycle.

Identifier: GO:0033260
Synonyms: DNA replication involved in S phase; DNA replication involved in S-phase; nuclear cell cycle DNA replication
Parent terms: is a cell cycle DNA replication
Child terms with annotated genes: pre-replicative complex assembly involved in nuclear cell cycle DNA replication (19); premeiotic DNA replication (15); DNA replication preinitiation complex assembly (3); nuclear cell cycle DNA replication initiation (9); nuclear DNA replication termination (2); DNA strand elongation involved in nuclear cell cycle DNA replication (1); mitotic DNA replication (17)
Aspect: biological process
Evidence codes: IBA biological aspect of ancestor; IEA electronic annotation; IMP mutant phenotype

Genes annotated directly (5):
- MCM4 (MCM DNA helicase complex subunit MCM4): involved in, IMP PMID:2044962
- MCM5 (MCM DNA helicase complex subunit MCM5): involved in, IMP PMID:2044962
- MCM7 (DNA replication licensing factor MCM7): involved in, IMP PMID:2044962
- POL1 (DNA-directed DNA polymerase alpha catalytic subunit POL1): involved in, IEA
- PPS1 (tyrosine/serine/threonine protein phosphatase PPS1): involved in, IMP PMID:9083070; IEA; IBA

Further genes annotated to more specific terms (36):
BMH2, CDC45, CDC48, CDC6, CDC7, CDC9, CHL1, CLB5, CLB6, CTF4, DBF4, DIA2, IME4, IPI1, IPI3, LGE1, MCM10, MCM2, MCM3, MCM6, MUM2, NOC3, ORC1, ORC2, ORC3,
ORC4, ORC5, ORC6, PSF1, RAD51, RIM4, RIX1, SEN1, SLD2, SLD3, TAH11
